# BMP receptor activity

Organism: Drosophila melanogaster
Source: Gene Ontology annotations
Aspect: molecular function
Evidence codes: IDA direct assay; IGI genetic interaction; IMP mutant phenotype

Combining with a member of the bone morphogenetic protein (BMP) family, and transmitting a signal across the plasma membrane to initiate a change in cell activity.

Genes annotated directly (4):
- put (punt): enables, IMP (has input dpp; part of BMP signaling pathway) PMID:12925593; IDA (part of BMP signaling pathway; has input scw; has input dpp) PMID:15797386; IMP (has input gbb; part of BMP signaling pathway; has input dpp; has input gbb; part of BMP signaling pathway) PMID:15936330; IMP (has input gbb; part of BMP signaling pathway; has input dpp; part of BMP signaling pathway) PMID:18820452; 3 more
- sax (saxophone): enables, IDA (part of BMP signaling pathway; has input scw; has input dpp) PMID:15797386; IMP (has input gbb; part of BMP signaling pathway) PMID:15936330; IDA PMID:8044839
- tkv (thickveins): enables, IMP (has input dpp; part of BMP signaling pathway) PMID:12925593; IDA (part of BMP signaling pathway; has input scw; has input dpp) PMID:15797386; IMP (has input gbb; part of BMP signaling pathway) PMID:15936330; IDA PMID:16098524; 3 more
- wit (wishful thinking): enables, IDA PMID:16098524; IDA (has input gbb; part of BMP signaling pathway) PMID:19766717; IDA (has input gbb; part of BMP signaling pathway) PMID:28924042

Identifier: GO:0098821
Parent terms: is a transmembrane receptor protein serine/threonine kinase activity
